# protein monoubiquitination

Organism: Xenopus laevis
Source: Gene Ontology annotations
Aspect: biological process
Evidence codes: IEA electronic annotation; ISS sequence or structural similarity

Addition of a single ubiquitin group to a protein.

Genes annotated directly: acts upstream of or within, ISS (9):
- cul3.L (cullin 3 L homeolog)
- cul3.S (cullin 3 S homeolog)
- dtl.L (denticleless E3 ubiquitin protein ligase homolog L homeolog)
- dtl.S (denticleless E3 ubiquitin protein ligase homolog S homeolog)
- klhl12.L (kelch like family member 12 L homeolog)
- rnf10.S (ring finger protein 10 S homeolog)
- rnf152.L (ring finger protein 152 L homeolog)
- rnf152.S (ring finger protein 152 S homeolog)
- ube2t.S (ubiquitin conjugating enzyme E2T S homeolog)

Genes annotated directly: acts upstream of or within, IEA (7):
obi1.L, klhl22.L, rnf220.L, rbx1.S, klhl22.S, ube2w.S, rbx1.L

Identifier: GO:0006513
Synonyms: protein monoubiquitinylation; protein monoubiquitylation
Parent terms: is a protein ubiquitination
